Organism: Homo sapiens
Source: miEAA, miRTarBase mature

microRNAs (21):
hsa-let-7e-5p, hsa-miR-132-3p, hsa-miR-133a-5p, hsa-miR-133b, hsa-miR-143-3p, hsa-miR-15b-5p, hsa-miR-203a-5p, hsa-miR-204-5p, hsa-miR-21-5p, hsa-miR-211-5p, hsa-miR-29b-3p, hsa-miR-302a-5p, hsa-miR-320a-3p, hsa-miR-338-3p, hsa-miR-451a, hsa-miR-491-5p, hsa-miR-524-5p, hsa-miR-892b, hsa-miR-9-3p, hsa-miR-9-5p, hsa-miR-942-3p

microRNA set: MMP9
